Globicephala macrorhynchus: curated Gene Ontology annotations
Source: UniProt-GOA
Evidence codes: ISS sequence or structural similarity

cytoplasm (cellular component, GO:0005737)
- SRY (Sex-determining region Y protein): located in, ISS

nuclear speck (cellular component, GO:0016607)
- SRY: located in, ISS

nucleus (cellular component, GO:0005634)
- SRY: located in, ISS
